Gene set: clove
Species: Homo sapiens
Database: Harmonizome dataset TISSUES Text-mining Tissue Protein Expression Evidence Scores
Description: One of the small bulbs (as in garlic) developed in the axils of the scales of a large bulb. (BRENDA Tissue and Enzyme Source Ontology, BTO_0000262)
Set type: tissue
Association: protein-tissue associations from automated text-mining of biomedical literature
Measurement: association by text-mining

Genes (36):
PIK3CA, CREB3L4, ALOX5, BRD4, TARS1, EMX1, MT3, ADH1A, CAT, FAT1, RASA1, BCL2L1, SOD2, RPIA, AKT1, BIRC2, FRY, PI3, TRPA1, GADD45A, PTGS2, NFE2L2, NQO1, CYB5A, PARP1,
GGT2P, GOT1, STAT3, ALK, H2AX, RETN, ALB, NF1, CCND1, GOT2, XIAP
